HEMATOPOIETIC NODE1659
Homo sapiens, SignatureDB (Staudt laboratory)

Genes (18):
ACP1, BAX, CD2BP2, DAP3, DCAF7, DDX23, EHD1, ELAC2, ILF3, NUP93, PPP4C, PRR14, RBM10, RRP7A, SLX1B, SNX17, UTP3, WBP11
